# phosphate-containing compound metabolic process

Organism: Candida tropicalis MYA-3404
Source: Gene Ontology annotations
Aspect: biological process
Evidence codes: IEA electronic annotation

The chemical reactions and pathways involving the phosphate group, the anion or salt of any phosphoric acid.

Genes annotated directly: acts upstream of or within, IEA (5):
- CTRG_03404 (inorganic pyrophosphatase, mitochondrial precursor)
- CTRG_03416 (inorganic diphosphatase)
- IPP1 (inorganic diphosphatase)
- PHO4 (phosphate-sensing transcription factor)
- PHO85 (cyclin-dependent serine/threonine-protein kinase)

Further genes annotated to more specific terms (135):
AKL1, ATG1, BCK1, BUB1, CAK1, CBK1, CDC14, CDC15, CDC28, CDC5, CDC7, CEK1, CEK2, CHK1, CKA1, CKA2, CKB1, CKB2, CLA4, CMK1, CMK2, CPP1, CRK1, CSK1, CST20,
CTRG_00022, CTRG_00651, CTRG_00903, CTRG_01283, CTRG_01589, CTRG_01702, CTRG_01703, CTRG_01819, CTRG_01908, CTRG_01951, CTRG_02355, CTRG_02406, CTRG_02649, CTRG_02673, CTRG_02913, CTRG_02916, CTRG_03167, CTRG_03237, CTRG_03316, CTRG_03439, CTRG_03523, CTRG_03949, CTRG_04016, CTRG_04174, CTRG_04213,
CTRG_04253, CTRG_04262, CTRG_04272, CTRG_04481, CTRG_04535, CTRG_04564, CTRG_04695, CTRG_04870, CTRG_05043, CTRG_05289, CTRG_05504, CTRG_05553, CTRG_05775, CTRG_06062, DBF2, DUN1, FUN31, GAL1, GCN2, GIN4, HOG1, HRK1, HRR25, HSL1, HST7,
IME2, INP51, IPL1, IRE1, KIC1, KIN2, KIN3, KNS1, KSP1, LTP1, MIH1, MKC1, MKK2, MPS1, NIK1, NPR1, PAN3, PBS2, PHO15, PKC1, PKH3, PPG1, PPH3, PPS1, PPT1,
PPZ1, PRK1, PRR2, PSY2, PTC1, PTC2, PTC4, PTC5, PTC6, PTK2, PTP1, PTP3, RAD53, RCK2, RIM11, RIM15, RIO2, SCH9, SHA3, SIT4, SIW14, SLN1, SNF1, SSK2, SSN3,
STE11, SWE1, TEP1, TPK1, TPK2, VPS15, VPS34, YAK1, YCK2, YVH1

Identifier: GO:0006796
Synonyms: phosphate metabolism
Parent terms: is a metabolic process
Child terms with annotated genes: phosphorylation (108); dephosphorylation (28)
